Organism: Gallus gallus
Source: Gene Ontology annotations
Aspect: biological process
Evidence codes: IEA electronic annotation

Genes annotated directly (1):
- ERAP1 (endoplasmic reticulum aminopeptidase 1): involved in, IEA

Further genes annotated to more specific terms (9):
- CALR (calreticulin)
- B2M (beta-2-microglobulin)
- PDIA3 (protein disulfide isomerase family A member 3)
- IDE (insulin degrading enzyme)
- TAPBPL (TAP binding protein like)
- MFSD6 (major facilitator superfamily domain containing 6)
- TAP2 (transporter 2, ATP binding cassette subfamily B member, MHCB region)
- TAPBP (TAP binding protein)
- TAP1 (transporter 1, ATP binding cassette subfamily B member, MHCB region)

GO term: antigen processing and presentation of peptide antigen via MHC class I
The process in which an antigen-presenting cell expresses a peptide antigen on its cell surface in association with an MHC class I protein complex. Class I here refers to classical class I molecules.
Identifier: GO:0002474
Synonyms: peptide antigen processing and presentation via MHC class I
Parent terms: is a antigen processing and presentation of peptide antigen
Child terms with annotated genes: peptide antigen assembly with MHC class I protein complex (5); antigen processing and presentation of endogenous peptide antigen via MHC class I (4); antigen processing and presentation of exogenous peptide antigen via MHC class I (1)
